Organism: Homo sapiens
Source: ChEA3 tissue library, osteoblast
Content: genes co-expressed with the factor in samples of this tissue

Co-expressed genes (300):
INPP5J, SALL2, RAB15, EMID1, PATZ1, CTPS2, VANGL2, KLHL23, DNAJC18, MYRF, ABI3, NRARP, GYG2, LARGE2, MYO5C, UCP2, CORO2A, HPCAL4, NSUN7, SOX15, ANAPC7, F12, CKMT1B, SMARCB1, RPL4,
CIAPIN1, HID1, TMCC3, DCTN2, COIL, STMN3, PDCD2L, ILRUN, NOL11, IMPDH2, CADM4, TDRKH, PM20D2, ZNF48, KANSL2, RBBP7, JUP, NUP210, SINHCAF, EFNA1, EIF3L, ERAL1, CNOT10, DIPK1B, USP39,
SLC38A3, KRT80, PPP2CA, EEF1G, PLS1, MATN3, MIS12, GTF3C5, CDC23, XRCC6, BRME1, FAM169A, CCT2, AIF1L, PKN3, CKMT1A, GOT2, TSEN54, KCNG3, PHF6, MERTK, DENND1C, CPVL, RBPMS2, RPS6KA1,
IFT52, TUBB2B, NUP93, SLC29A2, SENP3, FAHD2B, C1QL4, MAP3K9, PRMT5, HERC5, TNFSF15, CLCNKB, PARP2, ULK4P3, DRD2, NFE2L3, RP11-544M22.13, CCT4, PCBP2, FSD1, LRRC20, ZNF22, MCRS1, IGSF3, DDX56,
NLRP3, HNRNPK, EFNB3, DMBT1, SCN4B, GART, VPS72, PALD1, CAND2, RPRML, STOX1, EFTUD2, CGN, NOC3L, SLC25A3, CIB2, CEP85, PLCB2, RALY, SLC10A4, CSAG2, GRHL3, SYCP2L, GLO1, ODC1,
COL2A1, ARAP2, EEF1A1, HDAC3, ZYG11A, TP53, PSMD3, RPA1, PNO1, MTCH1, ITGB4, SARS2, SF3A3, PTMA, INTS7, MCMBP, NUP160, POLR1B, FOXA3, PGBD1, SPINT1, SCN5A, MYBL2, PDE6B, POLE3,
CAMSAP3, UBA2, NUDT21, PCIF1, HDAC2, RAE1, CDCA7, GFRA3, MRPL49, HES7, TRAP1, SEPTIN6, CCDC106, NIF3L1, USP44, DNTTIP1, PIK3AP1, NUP88, MCIDAS, RPL7A, UMPS, ZNF488, KPNA2, PRPF38A, WRAP53,
WBP11, TEAD4, RACK1, NUP85, MRPL38, HMGN2, MARCHF9, RUVBL1, VPS33A, DCLRE1A, ABCG4, SF3A2, JPT1, ILF2, RTCB, NXT1, F11R, MCM2, RPUSD2, AURKB, UGT3A2, UTP4, RHPN2, CCT7, CWF19L1,
EXOSC2, AHCY, PTOV1, WDR75, MACROH2A2, MTNAP1, RFC5, PRPF19, STMN1, NUP107, HMCES, MSLN, RPL5, PRKAB1, ZC4H2, RBBP4, IFNLR1, ZNF530, APEX1, EIF4A3, RPS3A, PPIA, RBMX, JPT2, CCNB1,
ADAM11, PRKCQ, TUBB4A, PPIL1, UBA3, KARS1, ETV4, INTS14, EXOSC10, RPS6, PSME1, IRF5, CACNA2D4, MRPS2, CDK4, SNRNP40, DRG1, ZCCHC4, TFAM, ALDH7A1, BYSL, MCM3, GCK, KRT18, ADSL,
TUBA1B, NELFCD, SRSF3, MED27, CACNG6, RAC3, NIP7, RPSA, USP11, PSMD13, COPS3, IDH3B, CDC25C, ACTL6A, FANCG, CDK5RAP1, DGCR6, PADI3, INPP5D, FMNL1, GABRD, UBE2D2, GEMIN4, TRAIP, ORC3,
ELAVL1, PA2G4, JMJD7, POC5, IGF2BP1, TUFM, POLDIP3, ZNF689, CTNNBIP1, GCA, CSE1L, CCT5, SHF, MKS1, CLP1, CACNG4, NLE1, XRCC5, AC243790.1, BLMH, SRR, FASTKD3, NCAPD2, NSFL1C, AC007325.2

Transcription factor: ZNF853 (zinc finger protein 853)
